SEPSECS
Homo sapiens, miEAA, NPInter mature

microRNAs (19):
hsa-miR-940, hsa-miR-876-3p, hsa-miR-628-3p, hsa-miR-629-3p, hsa-miR-30c-1-3p, hsa-miR-140-3p, hsa-miR-30e-3p, hsa-miR-3137, hsa-miR-30d-3p, hsa-miR-671-3p, hsa-miR-512-3p, hsa-miR-150-3p, hsa-miR-30b-3p, hsa-miR-100-5p, hsa-miR-29b-1-5p, hsa-miR-30a-3p, hsa-miR-2116-3p, hsa-miR-4277, hsa-miR-128-3p
